Pathway: Quifenadine H1-Antihistamine Action
Species: Rattus norvegicus
Database: PathWhiz, Enrichment Map gene sets
Identifier: PW061693
Note: members projected from human orthologs

Genes (7):
Gnaq Gnb1 Hrh1 Itpr1 Nfkb1 Plcb1 Prkcb
